Relations of Homo sapiens GOLGA6L10 in curated interaction databases, through Pathway Commons

GOLGA6L10 interacts with SPTBN1 (BioGRID) [PMID 21866423].